# Sezary Syndrome

Organism: Homo sapiens
Source: Comparative Toxicogenomics Database

Marker or mechanism genes (25):
- BRAF (B-Raf proto-oncogene, serine/threonine kinase): PMID 26551667
- KMT2C (lysine methyltransferase 2C): PMID 26551667
- TNFRSF1B (TNF receptor superfamily member 1B): PMID 26258847
- TP53 (tumor protein p53): PMID 26551667, 26551670
- CDKN2A (cyclin dependent kinase inhibitor 2A): PMID 26551670
- TET2 (tet methylcytosine dioxygenase 2): PMID 26551667
- CHD3 (chromodomain helicase DNA binding protein 3): PMID 26551667
- IL2RG (interleukin 2 receptor subunit gamma): PMID 26551670
- ARID1A (AT-rich interaction domain 1A): PMID 26551670
- IL32 (interleukin 32): PMID 26551670
- CCR4 (C-C motif chemokine receptor 4): PMID 26551670
- PTEN (phosphatase and tensin homolog): PMID 26551667
- CARD11 (caspase recruitment domain family member 11): PMID 26551667, 26551670
- PLCG1 (phospholipase C gamma 1): PMID 26551670
- CDKN1B (cyclin dependent kinase inhibitor 1B): PMID 26551667
- RPS6KA1 (ribosomal protein S6 kinase A1): PMID 26551670
- MAPK1 (mitogen-activated protein kinase 1): PMID 26551667
- DNMT3A (DNA methyltransferase 3 alpha): PMID 26551667
- KMT2D (lysine methyltransferase 2D): PMID 26551667
- ZEB1 (zinc finger E-box binding homeobox 1): PMID 26551670
- PRKG1 (protein kinase cGMP-dependent 1): PMID 26551667
- CREBBP (CREB binding lysine acetyltransferase): PMID 26551667
- SMARCA4 (SWI/SNF related BAF chromatin remodeling complex subunit ATPase 4): PMID 26551667
- BRD9 (bromodomain containing 9): PMID 26551667
- RB1 (RB transcriptional corepressor 1): PMID 26551667

Identifier: MESH:D012751
